Marginal-associated macrophage, Cerebrospinal fluid
Homo sapiens, CellMarker 2.0

Papers: Myeloid cells in COVID-19 microenvironment. Signal transduction and targeted therapy 2021 (PMID 34707085)
Tissue: Cerebrospinal fluid
Condition: normal

Marker genes (4):
- APOE (apolipoprotein E): review (PMID 34707085)
- CX3CR1 (C-X3-C motif chemokine receptor 1): review (PMID 34707085)
- LYVE1 (lymphatic vessel endothelial hyaluronan receptor 1): review (PMID 34707085)
- TREM2 (triggering receptor expressed on myeloid cells 2): review (PMID 34707085)
